MELAGATRAN
Homo sapiens, Probes & Drugs

Targets (11):
- PRSS1 (serine protease 1): biochemical pActivity 8.14
- F7 (coagulation factor VII): biochemical pActivity 5.48
- F11 (coagulation factor XI): biochemical pActivity 4.7
- PLG (plasminogen): inhibitor; biochemical pActivity 5.75
- PROC (protein C, inactivator of coagulation factors Va and VIIIa): biochemical pActivity 5.89
- F10 (coagulation factor X): inhibitor; biochemical pActivity 4.79
- PLAT (plasminogen activator, tissue type): biochemical pActivity 5.94
- PRSS2 (serine protease 2): biochemical pActivity 8.14
- PRSS3 (serine protease 3): biochemical pActivity 8.14
- PLAU (plasminogen activator, urokinase): biochemical pActivity 5.2
- F2 (coagulation factor II, thrombin): inhibitor; biochemical pActivity 8.7
